Set: fatty acid derivative biosynthetic process (GO:1901570)
Species: Drosophila melanogaster
Database: FlyEnrichr library GO Biological Process 2018
Set type: genes annotated to a Gene Ontology biological process

Genes (23):
- BckdhA (Branched chain keto acid dehydrogenase E1 subunit alpha)
- BckdhB (Branched chain keto acid dehydrogenase E1 subunit beta)
- CG10096 (uncharacterized protein)
- CG10097 (uncharacterized protein)
- CG12268 (uncharacterized protein)
- CG1441 (uncharacterized protein)
- CG14893 (uncharacterized protein)
- CG17560 (uncharacterized protein)
- CG17562 (uncharacterized protein)
- CG30427 (uncharacterized protein)
- CG34342 (uncharacterized protein)
- CG4020 (uncharacterized protein)
- CG4770 (uncharacterized protein)
- CG5065 (uncharacterized protein)
- CG6178 (uncharacterized protein)
- CG8303 (uncharacterized protein)
- CG8306 (uncharacterized protein)
- CPT2 (Carnitine palmitoyltransferase 2)
- FarO (Fatty acyl-CoA reductase in oenocytes)
- Hmgcl (3-Hydroxymethyl-3-methylglutaryl-CoA lyase)
- pdgy (pudgy)
- Sgp (Sgroppino)
- wat (waterproof)
